# Rhinitis, Allergic, Seasonal

Organism: Homo sapiens
Source: Enrichr library PhenGenI Association 2021
Set type: genes mapped to variants associated with a trait
Resource: https://www.ncbi.nlm.nih.gov/gap/phegeni

Genes (47):
- ABL2 (ABL proto-oncogene 2, non-receptor tyrosine kinase)
- CCDC91 (coiled-coil domain containing 91)
- CLEC16A (C-type lectin domain containing 16A)
- DNAH5 (dynein axonemal heavy chain 5)
- EDIL3 (EGF like and discoidin domains 3)
- EMSY (EMSY transcriptional repressor, BRCA2 interacting)
- ENTPD6 (ectonucleoside triphosphate diphosphohydrolase 6)
- EPS15 (epidermal growth factor receptor pathway substrate 15)
- GLI3 (GLI family zinc finger 3)
- GSDMA (gasdermin A)
- GTF3AP1 (general transcription factor IIIA pseudogene 1)
- HLA-DQA1 (major histocompatibility complex, class II, DQ alpha 1)
- HLA-DQB1 (major histocompatibility complex, class II, DQ beta 1)
- IKZF3 (IKAROS family zinc finger 3)
- IL2 (interleukin 2)
- IL33R (interleukin 33 receptor)
- LRRC32 (leucine rich repeat containing 32)
- MTCO3P1 (MT-CO3 pseudogene 1)
- NPHP3-AS1 (NPHP3 antisense RNA 1)
- PPM1A (protein phosphatase, Mg2+/Mn2+ dependent 1A)
- PSMD4P1 (proteasome 26S subunit, non-ATPase 4 pseudogene 1)
- PTHLH (parathyroid hormone like hormone)
- RANBP6 (RAN binding protein 6)
- RBBP4P6 (RBBP4 pseudogene 6)
- RBM17 (RNA binding motif protein 17)
- RNA5SP404 (RNA, 5S ribosomal pseudogene 404)
- RNU1-2 (RNA, U1 small nuclear 2)
- RPL17P2 (ribosomal protein L17 pseudogene 2)
- RPL21P119 (ribosomal protein L21 pseudogene 119)
- RPL32P23 (ribosomal protein L32 pseudogene 23)
- RPS14P8 (ribosomal protein S14 pseudogene 8)
- RPS17P2 (ribosomal protein S17 pseudogene 2)
- RPS3AP21 (RPS3A pseudogene 21)
- RPS5P5 (RPS5 pseudogene 5)
- SIM2 (SIM bHLH transcription factor 2)
- SLC25A46 (solute carrier family 25 member 46)
- SMAD3 (SMAD family member 3)
- TAFA2 (TAFA chemokine like family member 2)
- TLR1 (toll like receptor 1)
- TMEM108 (transmembrane protein 108)
- TNS1 (tensin 1)
- TRN-GTT4-1 (tRNA-Asn (anticodon GTT) 4-1)
- TSLP (thymic stromal lymphopoietin)
- VAV3 (vav guanine nucleotide exchange factor 3)
- WDR36 (WD repeat domain 36)
- XKR6 (XK related 6)
- ZBTB10 (zinc finger and BTB domain containing 10)
